respiratory failure
Homo sapiens, Harmonizome dataset HPO Gene-Disease Associations

A lung disease characterized by inadequate gas exchange by the respiratory system. (Human Disease Ontology, DOID_11162)

Link: http://compbio.charite.de/hpoweb/showterm?id=HP:0002878
Set type: phenotype
Association: gene-phenotype associations by mapping disease genes to disease phenotypes
Measurement: association by data aggregation

Genes (58):
- NDUFAF1 (NADH:ubiquinone oxidoreductase complex assembly factor 1)
- NDUFS1 (NADH:ubiquinone oxidoreductase core subunit S1)
- NDUFB9 (NADH:ubiquinone oxidoreductase subunit B9)
- HADHA (hydroxyacyl-CoA dehydrogenase trifunctional multienzyme complex subunit alpha)
- INVS (inversin)
- NUBPL (NUBP iron-sulfur cluster assembly factor, mitochondrial)
- SMN1 (survival of motor neuron 1, telomeric)
- SDHA (succinate dehydrogenase complex flavoprotein subunit A)
- TRPV4 (transient receptor potential cation channel subfamily V member 4)
- IGHMBP2 (immunoglobulin mu DNA binding protein 2)
- NDUFS8 (NADH:ubiquinone oxidoreductase core subunit S8)
- SARS2 (seryl-tRNA synthetase 2, mitochondrial)
- FLNA (filamin A)
- COX15 (cytochrome c oxidase assembly factor COX15)
- TSFM (Ts translation elongation factor, mitochondrial)
- NDUFA9 (NADH:ubiquinone oxidoreductase subunit A9)
- NDUFS2 (NADH:ubiquinone oxidoreductase core subunit S2)
- NPC2 (NPC intracellular cholesterol transporter 2)
- NDUFS4 (NADH:ubiquinone oxidoreductase subunit S4)
- NDUFS6 (NADH:ubiquinone oxidoreductase subunit S6)
- NFU1 (NFU1 iron-sulfur cluster scaffold)
- ABCA3 (ATP binding cassette subfamily A member 3)
- CRYAB (crystallin alpha B)
- NDUFAF4 (NADH:ubiquinone oxidoreductase complex assembly factor 4)
- SUCLG1 (succinate-CoA ligase GDP/ADP-forming subunit alpha)
- NDUFAF6 (NADH:ubiquinone oxidoreductase complex assembly factor 6)
- NDUFS3 (NADH:ubiquinone oxidoreductase core subunit S3)
- NDUFA10 (NADH:ubiquinone oxidoreductase subunit A10)
- NDUFAF3 (NADH:ubiquinone oxidoreductase complex assembly factor 3)
- NDUFAF5 (NADH:ubiquinone oxidoreductase complex assembly factor 5)
- MCM4 (minichromosome maintenance complex component 4)
- CTSD (cathepsin D)
- NDUFB3 (NADH:ubiquinone oxidoreductase subunit B3)
- SFTPB (surfactant protein B)
- ERBB3 (erb-b2 receptor tyrosine kinase 3)
- BCS1L (BCS1 ubiquinol-cytochrome c reductase complex chaperone)
- NDUFA12 (NADH:ubiquinone oxidoreductase subunit A12)
- NDUFA2 (NADH:ubiquinone oxidoreductase subunit A2)
- HRAS (HRas proto-oncogene, GTPase)
- NDUFV1 (NADH:ubiquinone oxidoreductase core subunit V1)
- FOXRED1 (FAD dependent oxidoreductase domain containing 1)
- COX10 (cytochrome c oxidase assembly factor heme A:farnesyltransferase COX10)
- PSAP (prosaposin)
- LYRM7 (LYR motif containing 7)
- NDUFA1 (NADH:ubiquinone oxidoreductase subunit A1)
- NDUFA11 (NADH:ubiquinone oxidoreductase subunit A11)
- SURF1 (SURF1 cytochrome c oxidase assembly factor)
- NDUFAF2 (NADH:ubiquinone oxidoreductase complex assembly factor 2)
- HADHB (hydroxyacyl-CoA dehydrogenase trifunctional multienzyme complex subunit beta)
- CPT2 (carnitine palmitoyltransferase 2)
- DMD (dystrophin)
- NDUFV2 (NADH:ubiquinone oxidoreductase core subunit V2)
- BOLA3 (bolA family member 3)
- MEGF10 (multiple EGF like domains 10)
- SMAD4 (SMAD family member 4)
- NDUFS7 (NADH:ubiquinone oxidoreductase core subunit S7)
- PTEN (phosphatase and tensin homolog)
- ACVR1 (activin A receptor type 1)
